Compound: CL-209332
Species: Homo sapiens
Database: Probes & Drugs

Targets (8):
- GLA (galactosidase alpha): biochemical pActivity 4.4
- HPGD (15-hydroxyprostaglandin dehydrogenase): biochemical pActivity 4.5
- HSD17B10 (hydroxysteroid 17-beta dehydrogenase 10): biochemical pActivity 4.5
- HTT (huntingtin): biochemical pActivity 4.75
- KDM4E (lysine demethylase 4E): biochemical pActivity 4.45
- MAPT (microtubule associated protein tau): biochemical pActivity 4.45
- TDP1 (tyrosyl-DNA phosphodiesterase 1): biochemical pActivity 4.4
- TSHR (thyroid stimulating hormone receptor): biochemical pActivity 5.0
